GO term: inositol hexakisphosphate 4-phosphatase activity
Species: Homo sapiens
Database: Gene Ontology annotations
Description: Catalysis of the reaction: myo-inositol hexakisphosphate + H2O = 1-myo-inositol 1,2,3,4,5-pentakisphosphate + phosphate.
Identifier: GO:0008707
Synonyms: 4-phytase activity; 6-phytase activity
Parent terms: is a inositol hexakisphosphate phosphatase activity
Aspect: molecular function
Evidence codes: EXP inferred from experiment; IEA electronic annotation

Genes annotated directly (1):
- MINPP1 (multiple inositol-polyphosphate phosphatase 1): enables, EXP PMID:16759730; EXP PMID:36589890; IEA
